REACTOME_CO_INHIBITION_BY_PD_1
Mus musculus, MSigDB 2026.2.Mm, Reactome pathways

Co-inhibition by PD-1

Exact source: R-MMU-389948

Members (173):
Adrm1, B3gnt3, Ccnd1, Cd247, Cd274, Cd3d, Cd3e, Cd3g, Cd4, Cdk4, Cops5, Csk, Csnk2a1, Csnk2a2, Csnk2b, Cul1, Cul3, Dad1, Ddost, Derl1, Derl2, Derl3, Eed, Erlec1, Erlin1,
Erlin2, Ezh2, Gsk3b, H2-Ea, H2-Eb1, H2-Eb2, H2ab1, H2ab2, H2ab3, H2ac1, H2ac10, H2ac11, H2ac12, H2ac13, H2ac15, H2ac18, H2ac19, H2ac20, H2ac22, H2ac23, H2ac24, H2ac4, H2ac6, H2ac7, H2ac8,
H2aj, H2ax, H2az2, H2bc1, H2bc11, H2bc12, H2bc13, H2bc15, H2bc18, H2bc21, H2bc22, H2bc23, H2bc24, H2bc26, H2bc27, H2bc3, H2bc4, H2bc6, H2bc7, H2bc8, H2bc9, H3c1, H3c10, H3c11, H3c13,
H3c14, H3c15, H3c2, H3c3, H3c4, H3c6, H3c7, H3c8, H3f3a, H3f3b, H4c1, H4c11, H4c12, H4c14, H4c16, H4c17, H4c18, H4c2, H4c3, H4c4, H4c6, H4c8, H4c9, Lck, Magt1,
Mib2, Nek2, Os9, Ost4, Ostc, Pdcd1, Pdcd1lg2, Prkaa1, Prkaa2, Prkab1, Prkab2, Prkag1, Prkag2, Prkag3, Psma1, Psma2, Psma3, Psma4, Psma5, Psma6, Psma7, Psmb1, Psmb2, Psmb3, Psmb4,
Psmb5, Psmb6, Psmb7, Psmc1, Psmc2, Psmc3, Psmc4, Psmc5, Psmc6, Psmd1, Psmd11, Psmd12, Psmd13, Psmd14, Psmd2, Psmd3, Psmd6, Psmd7, Psmd8, Ptpn11, Ptpn6, Rbbp4, Rbbp7, Rbx1, Rnf185,
Rnf5, Rpn1, Rpn2, Rps27a, Sel1l, Skp1, Spop, Stt3a, Stt3b, Suz12, Tmem258, Trav16, Trav19, Trbc1, Trbc2, Trbv16, Tusc3, Uba52, Uba52rt, Ubb, Ubc, Vcp, Ywhag
